# osteomalacia

Organism: Homo sapiens
Source: Harmonizome dataset GeneRIF Biological Term Annotations
Set type: biological term
Association: gene-biological term associations from literature-supported statements describing functions of genes
Measurement: association by literature curation

A bone remodeling disease that has_material_basis_in a vitamin D deficiency which results_in softening located_in bone. (Human Disease Ontology, DOID_10573)

Genes (8):
HRAS, MEPE, FGF23, VDR, NR1I2, FGF2, NRAS, SOST
